Organism: Homo sapiens
Source: Alliance of Genome Resources disease annotations
Evidence codes: IAGP association of genotype and phenotype

Associated genes (1):
- COA5 (cytochrome c oxidase assembly factor 5): implicated, IAGP

Disease: mitochondrial complex IV deficiency nuclear type 9
A COX deficiency, infantile mitochondrial myopathy that has material basis in homozygous mutation in the COA5 gene on chromosome 2q11.
Identifier: DOID:0080359
Synonyms: CEMCOX3; fatal infantile cardioencephalomyopathy due to cytochrome c oxidase (COX) deficiency-3; fatal infantile cardioencephalomyopathy due to cytochrome c oxidase deficiency 3; MC4DN9
Parent terms: is a COX deficiency, infantile mitochondrial myopathy; is a autosomal recessive disease
